AKT1 (AKT serine/threonine kinase 1)
Homo sapiens, LncTarD

Positively regulated targets (1):
- LINC01546 (long independently transcribed non-coding RNA 1546): Lung adenocarcinoma, histone modification, cell invasion(+);cell metastasis(+); PMID 33046716
